# muscle cell development (GO:0055001)

Organism: Homo sapiens
Source: miEAA, GO Annotations indirect mature

microRNAs (154):
hsa-let-7b-5p hsa-let-7c-5p hsa-miR-1-3p hsa-miR-1180-5p hsa-miR-1182 hsa-miR-1226-3p hsa-miR-1228-3p hsa-miR-1295b-5p hsa-miR-1303 hsa-miR-1304-3p hsa-miR-137-3p hsa-miR-142-5p hsa-miR-146a-3p hsa-miR-147a hsa-miR-1538 hsa-miR-155-5p hsa-miR-16-5p hsa-miR-182-5p hsa-miR-185-5p hsa-miR-186-3p hsa-miR-1912-3p hsa-miR-193a-3p hsa-miR-193b-3p hsa-miR-19a-5p hsa-miR-19b-1-5p
hsa-miR-19b-2-5p hsa-miR-2052 hsa-miR-21-5p hsa-miR-2113 hsa-miR-2115-5p hsa-miR-218-5p hsa-miR-223-5p hsa-miR-23a-3p hsa-miR-23b-3p hsa-miR-26a-5p hsa-miR-296-3p hsa-miR-297 hsa-miR-301a-5p hsa-miR-301b-5p hsa-miR-31-5p hsa-miR-3119 hsa-miR-3121-3p hsa-miR-3123 hsa-miR-3149 hsa-miR-3183 hsa-miR-3191-5p hsa-miR-320a-3p hsa-miR-324-3p hsa-miR-324-5p hsa-miR-329-3p
hsa-miR-339-5p hsa-miR-3622a-3p hsa-miR-3622b-3p hsa-miR-3663-5p hsa-miR-3679-3p hsa-miR-374a-5p hsa-miR-378a-5p hsa-miR-3919 hsa-miR-3921 hsa-miR-3973 hsa-miR-4423-5p hsa-miR-4446-5p hsa-miR-4455 hsa-miR-4524a-3p hsa-miR-4524b-3p hsa-miR-4528 hsa-miR-4653-5p hsa-miR-4701-5p hsa-miR-4723-3p hsa-miR-4733-3p hsa-miR-4735-5p hsa-miR-4745-3p hsa-miR-4750-3p hsa-miR-4766-5p hsa-miR-4775
hsa-miR-4781-3p hsa-miR-4794 hsa-miR-500a-5p hsa-miR-5010-3p hsa-miR-511-3p hsa-miR-520g-3p hsa-miR-520h hsa-miR-548a-5p hsa-miR-548ab hsa-miR-548ad-5p hsa-miR-548ae-5p hsa-miR-548ak hsa-miR-548am-5p hsa-miR-548ap-5p hsa-miR-548aq-5p hsa-miR-548ar-5p hsa-miR-548as-5p hsa-miR-548au-5p hsa-miR-548av-5p hsa-miR-548ay-5p hsa-miR-548b-5p hsa-miR-548bb-5p hsa-miR-548c-5p hsa-miR-548d-5p hsa-miR-548h-5p
hsa-miR-548i hsa-miR-548j-5p hsa-miR-548k hsa-miR-548l hsa-miR-548o-5p hsa-miR-548w hsa-miR-548y hsa-miR-5571-5p hsa-miR-559 hsa-miR-5590-3p hsa-miR-561-3p hsa-miR-567 hsa-miR-574-5p hsa-miR-590-3p hsa-miR-605-5p hsa-miR-6131 hsa-miR-615-3p hsa-miR-645 hsa-miR-6499-3p hsa-miR-6501-5p hsa-miR-6511a-3p hsa-miR-6511b-3p hsa-miR-652-3p hsa-miR-654-3p hsa-miR-664a-5p
hsa-miR-6740-3p hsa-miR-6765-3p hsa-miR-6769b-3p hsa-miR-6795-3p hsa-miR-6817-3p hsa-miR-6818-5p hsa-miR-6826-3p hsa-miR-6843-3p hsa-miR-6848-3p hsa-miR-6867-5p hsa-miR-6873-3p hsa-miR-6887-3p hsa-miR-6892-3p hsa-miR-7-5p hsa-miR-708-5p hsa-miR-7110-3p hsa-miR-7112-5p hsa-miR-7114-3p hsa-miR-744-3p hsa-miR-744-5p hsa-miR-769-5p hsa-miR-8054 hsa-miR-8068 hsa-miR-9-3p hsa-miR-92b-3p
hsa-miR-93-3p hsa-miR-935 hsa-miR-96-5p hsa-miR-98-5p
